Organism: Homo sapiens
Source: ChEA3 tissue library, liver
Content: genes co-expressed with the factor in samples of this tissue

Co-expressed genes (300):
ADGRA2, GLI2, CSPG4, ARHGAP1, LZTS1, AC006987.4, COL1A1, ANTXR1, ZNF469, CHN1, PLPPR4, TRIM62, ATN1, FIBIN, TMEM184B, KIRREL1, PXDN, CORO2B, ABR, MAP6, CHSY1, TBX2, F2RL2, GEM, ELN,
COL16A1, SMIM43, MDGA1, TAGLN, GPSM1, HIC1, VSIG8, ROBO3, SYNC, LTBP2, ACTG2, ADGRB2, CREB3L1, MXRA8, TMEM119, EMILIN1, PALLD, GLT8D2, H1-9P, PTX4, GJA3, S1PR3, ALDH1L2, ARHGEF17, PIANP,
MYH9, GREM1, PCDH18, SMAD6, RBFOX2, NALF1, RGMB, MYL9, CYTH3, ATP6V1G2, GNA12, RP11-304F15.5, AC000041.10, SOCS5, FOXL1, PARVA, RP11-269G24.7, CBX6, MYO1C, CTHRC1, TRBV5-8, NID2, CNTNAP1, C11orf87, TPM2,
NES, MEIS3, LAMC3, SLC39A13, TBX5, MRC2, DMP1, ISM1, CHRM2, ANO4, PDE4A, PCDHGC3, CH17-164J11.1, PCSK2, CDRT15P2, ABCC1, RP11-466G12.2, RP11-178C3.8, OR7E154P, ALX4, PEA15, SHANK1, LOXL1, ACTN1, FZD7,
ETV5, RNF112, LORICRIN, MAP1A, CACNA1I, TMTC1, DACT3, FAM131B, COL11A2, MAN1B1, SEPTIN11, PIP5K1C, LRRN4CL, KIF7, SPRR2D, ATG13, BRF2, SERPINH1, MAP4, CACNG7, MEPE, CTD-2367A17.1, LAMP5, SCARF2, TMEM237,
CLIP2, PLCB4, PAPPA, EDIL3, MEIS3P1, KRTAP6-2, GDF1, LRP4, C14orf132, TSPAN5, IRAG1, TCF21, EPHB2, KLKP1, CSNK1E, PAFAH1B1, B3GNT9, PDZRN3, NTM, CLIP3, LIPI, ABL1, AL034550.1, TWSG1, IBSP,
RIPPLY2, BCL2L2, LL0XNC01-116E7.1, NXN, RP11-627D16.2, HMGN1P13, RP1-85D24.1, TAGLN3, AC072052.7, PPM1AP1, LEF1, COL4A2, SOST, DDX24, EVA1B, ADAM19, TMEM130, PANX3, BNIP3P41, C2CD2, SMAD3, TMSB4XP8, SPRR2C, FHOD1, RAI1,
AZIN2, LZTS2, TXLNB, DKK3, PCDHB15, DBIL5P, KCTD17, LTBP4, SOX8, RASL11B, EVI5L, FIBCD1, NLGN2, DZIP1, TMEM240, FAM171A2, FZD2, RP11-611L7.2, MRAS, CLEC4GP1, FBLN5, UNC5B, GAS6, CCNQP3, CLEC11A,
SVEP1, PAMR1, RTN4, PGM5, ASTN1, EFEMP2, SPOCK3, PYGO1, NUDT11, LAMA2, FRMD6, PCDHGA12, TWIST2, TMEFF2, C1QTNF7, RP11-124G5.2, PI4KB, FOXD1, NCS1, FLNA, DZIP1L, ANGPTL2, SLC20A1, TRHDE, AC008522.1,
LPAR1, TIMP2, FRMD8, COL6A1, COL12A1, PCDHGA11, SV2A, CDRT15L2, GPX8, ATP6V0CP3, SPARC, COL4A1, CASS4, COL5A2, PTGER4P2, RP11-375A20.1, F2R, RTL6, RP11-973N13.5, CELF3, ITGB1P1, SYDE1, SH3PXD2A, ARHGAP23, MTCL3,
CD44, SCN9A, AC006987.6, SH3RF3, PCDHGB7, VASN, EPB41L2, TSHZ3, FJX1, FAP, LRRC17, PITPNA, FGF5, PRKCA, SIX1, CADPS, UAP1L1, ADAMTSL1, DDR2, KCNH1, BDKRB1, SLC45A1, MRGPRF, ZMIZ1, RP11-598D12.4,
OGN, FZD6, RP11-989E6.13, NPPC, HOXB2, BDKRB2, ATP5PBP5, ZNF496, CSDC2, UACA, CIMIP2B, MSRB3, CHST14, CDH24, EHD2, RP11-216P6.2, MAMDC2, RP11-64K10.1, INSC, UCHL1, PCDHGB4, RAB23, KITLG, LL0XNC01-116E7.4, PODNL1

Transcription factor: GLI1 (GLI family zinc finger 1)
